DNA ligase IV complex
Danio rerio, Gene Ontology annotations

A eukaryotically conserved protein complex that contains DNA ligase IV and is involved in DNA repair by non-homologous end joining; in addition to the ligase, the complex also contains XRCC4 or a homolog, e.g. Saccharomyces Lif1p.

Identifier: GO:0032807
Synonyms: DNA ligase IV-XRCC4 complex
Parent terms: is a nonhomologous end joining complex; is a nuclear protein-containing complex
Aspect: cellular component
Evidence codes: IBA biological aspect of ancestor

Genes annotated directly (2):
- nhej1 (nonhomologous end-joining factor 1): part of, IBA
- xrcc4 (X-ray repair complementing 4): part of, IBA
